Organism: Homo sapiens
Source: Enrichr library Rare Diseases AutoRIF Gene Lists
Set type: genes associated with a disease
Resource: https://amp.pharm.mssm.edu/geneshot/

Genes (37):
BBC3, BORA, CDKN1A, CGA, CHUK, CKAP4, CLPS, COL18A1, DHRS3, DLX5, DLX6, DST, FBXW4, FGF8, FKRP, IFIT2, IRF6, ITCH, JAG2, KRT14, KY, MDM2, MID1, OFD1, PERP,
PIN1, PTGER4, RHO, SAMD1, SATB2, SCD, SEM1, SMS, SRI, TP53, TP63, ZNF750

Set: Ectrodactyly and ectodermal dysplasia without cleft lip/palate
